Set: lactate metabolic process
Species: Homo sapiens
Database: Harmonizome dataset GO Biological Process Annotations 2025
Description: The chemical reactions and pathways involving lactate, the anion of lactic acid. (Gene Ontology, GO_0006089)
Link: http://amigo.geneontology.org/amigo/term/GO:0006089
Set type: biological process
Association: gene-biological process associations from curated gene annotations
Measurement: association by literature curation

Genes (8):
LDHAL6B LDHD LDHC PER2 PARK7 LDHAL6A LDHA LDHB
